Organism: Mus musculus
Source: Gene Ontology annotations
Aspect: biological process
Evidence codes: IEA electronic annotation

Genes annotated directly (1):
- Slc25a35 (solute carrier family 25, member 35): involved in, IEA

GO term: phosphoenolpyruvate transmembrane transport
The directed movement of phosphoenolpytuvate across a membrane.
Identifier: GO:0089722
Parent terms: is a phosphoenolpyruvate transport; is a carboxylic acid transmembrane transport
